# SON (SON DNA and RNA binding protein) (part 1 of 2)

Organism: Homo sapiens
Source: TFLink, small- and large-scale evidence

Targets (3842):
MAP3K10, PBX4, SNUPN, MAPRE3, CYSTM1, CTR9, TIPRL, ST7L, TMEM42, C8orf48, IMMP2L, KBTBD6, PRKD2, TEX28, TSNAX-DISC1, MRPL52, SLC25A39, AP3S2, KCNK7, SRBD1, MRPL49, NET1, SLC35E1, TMEM37, HOXB9,
NOL8, B3GAT3, NDUFV1, MTMR14, GANAB, TCF7, PRDM16, HLA-F, PCNA, NDUFS2, RFC2, MRPS31, GPR3, EXOC6B, HSPBP1, PAFAH1B3, FDXR, C1orf74, DDX5, GOLGA1, SPATA4, DYNLT2, PSMC4, PCNX2, PNKP,
ULK4, HACL1, SAMD8, GADD45A, B4GALT5, STIM2, SESTD1, COIL, RTL10, WIPF2, ATP23, CEP170, ARFIP2, SPRYD7, SENP3, RPS4X, HCRTR1, ZHX1-C8orf76, FAM89A, SNX1, MDC1, NSUN6, MIDEAS, MANBAL, STX5,
TRIM5, CTNNA1, SREK1, H2BC12, RAF1, DKKL1, RRN3, C6orf120, CD2BP2, LRRK1, ASB6, FLYWCH1, ZDHHC8, SYNGR4, SH2D3A, KIAA1549, SLC16A5, TRAPPC2, ENY2, SYT3, ACAT1, RBPJL, DEPDC1B, PPP6C, DNMT3A,
C20orf144, ZNF556, ZDHHC6, VPS35L, SNAPIN, PPIH, PPM1B, TLL2, IFT38, CTU1, TAL1, MCEE, LRP5, ESRRA, THBS2, USP13, ZNF490, PPP1R37, AP5B1, TNFAIP8, AGK, AGBL3, PMPCB, BRME1, HDAC6,
ACTN3, LRWD1, UBR4, ESS2, POLR2C, GIPR, PHF12, EMILIN2, ATP6V0A4, CASP6, PTGER4, HSPA1L, PCNT, KCTD21, TMPPE, IDH3A, RAB11A, INTS3, DLGAP3, ALKBH4, CCDC71L, LTBP4, SUPT6H, MAPKBP1, CHCT1,
KCNH4, RAB33B, CFAP54, ATP2C1, B4GALT3, LURAP1, E2F3, MAZ, SAFB2, TRMT2A, FBXL8, WDTC1, SESN1, SLC27A1, GOLGA2, PEX1, TRIM32, DEGS1, RSPH3, C22orf23, SP3, BRD3OS, TMEM8B, DISP2, KIF18A,
DNAL1, TOP6BL, PHLDA1, VASP, RABAC1, VRK2, MAPK10, SLC9B1, PRUNE1, TAF5L, ETFA, ZKSCAN8, GPR157, ARAP1, DIMT1, PLEKHH2, YIPF4, R3HDM2, PRPF3, ZNF74, MYO1F, SLC37A3, SPNS1, SOCS5, BYSL,
DEAF1, CLK2, MAP3K12, PDCD2L, NUDT21, CNST, UBA6, CDK7, OTUD3, ARMC6, SNX11, HEMK2, PPP1R12C, DCAF6, CADM2, ANKS3, RBM15B, TUFT1, LZTR1, FOSB, SPG11, BTN3A1, ERN2, CENPS, TRAF2,
ZSCAN2, MAN2A2, SPPL3, PODXL, LUC7L, SPOP, SOAT1, RPS6KA2, NCBP2, TTC33, NKAPL, STAT1, BCL10, MCRIP2, PTPN13, AKAP8L, C14orf39, MOSPD3, RTN4, YWHAZ, PDE2A, FAM86B1, HIRIP3, SPRTN, HIBCH,
APOO, SZRD1, PLA2G6, SCAF1, ZC3H12D, PEX3, KPNB1, GAL, FAM216A, SLC50A1, SHMT2, FAM76A, DNAAF10, RALBP1, ADORA2A, RAD23B, BLVRB, CKMT2, HNRNPF, PIAS1, GPR37, THBS3, C1orf174, TULP4, EIF3I,
MYEOV, ZBTB38, OFD1, SDHC, ABCF1, TNKS, GLT8D1, AZIN1, SMO, ITGB4, LUC7L2, STOX1, RCC1, YIPF1, DRAP1, UVRAG, TNFRSF10C, RTF2, GRM8, SLC4A1, CCT4, ARL4A, USP10, IRX5, TFCP2L1,
PAK2, SMAD5, PIERCE2, ACAD9, ROMO1, OXTR, TMUB1, FAF1, UBE2H, IGLV2-23, GSTK1, GINS4, HINFP, PPP4R3B, BCLAF1, EFEMP2, ESCO1, EXOC2, FOXO6, ENTREP3, ZER1, ETV3, PSMB9, DACT1, ODAD3,
TPMT, AAGAB, FAM133B, RECQL4, AP4B1, MDN1, RPN1, MICOS10-NBL1, NAA16, CDHR1, ZC3H7A, TRMT11, EIF2B2, FANCA, ABITRAM, MICB, FDPS, MNMIP1, ANKRD33B, FBXO45, RAD50, LRRC8D, PCDHGA11, CALB1, GFUS,
MTR, KDM8, BSCL2, KIF6, DYNC2LI1, RNH1, ACSF2, MZT2B, IBA57, TMEM91, TINF2, GATAD2A, TCEANC2, RTN4R, DNAJC25, SAMD4B, ANKRD13B, SYT5, S1PR5, WNT1, GALNT4, SCAP, FOXK2, ZC3H18, ICE2,
PANK3, RAB1A, FZD8, EIF4EBP3, SHC4, MAGED2, DDX19A, EFCAB14, STK16, DNAJC1, MEST, CYFIP2, TNNI3K, TMEM170A, TRUB2, GLB1, FAM222B, PDCD4, CAPN12, TRIO, PHOSPHO2, EIF2A, GTF3C5, STX18, SMAP2,
ATP8B4, DZIP3, SH2B2, SF3B2, ZNF846, TAB3, SLC7A6OS, SLC26A6, MTERF4, QRICH1, DUS2, MOB1A, ARPC5, C7orf25, IFT22, SPACA6, RPL39L, GEMIN8, SUSD4, HBP1, FCGRT, IARS1, PFKM, PRKAB1, KLHL32,
BRMS1, ZDHHC24, RBM4B, LRCH4, UBR5, MTF1, LEPROT, UBXN11, HSPG2, SLC41A2, TGIF1, SEC31A, SIRT3, TWNK, TXNDC9, TBC1D32, BECN1, BAG2, TXLNG, GDE1, APOM, LRRC42, HSP90AA1, AP4M1, PRKCZ,
COPS8, FANCI, ZRANB3, PDE4A, SLF2, PTK2B, ATG16L1, CLXN, ACD, EP300, PPWD1, MYO6, TPK1, GSC2, ARID5A, CCDC126, TMEM167B, IFT46, KATNIP, ABCB10, KDM1B, COA1, ARL6, KLK4, ASXL1,
FAM117B, PSTPIP1, PIM1, COMMD4, SERF2, TJP3, MAP2K7, ZNF488, ENDOG, TMEM231, DDX6, MKRN2, MIER2, GPX4, NDUFAF4, PGD, STXBP3, EEF1G, C2orf92, MRPS23, UCP2, INO80E, DPM1, C8orf76, TPRN,
DGCR2, CENPP, EHD1, GPN3, AGFG2, TEX10, MECR, TOB2, MTFR1, TRIM3, GCC2, RGS12, NDRG2, PORCN, MAPK1, PARP3, FGF5, DYRK3, AP2A1, AFG3L2, PHACTR1, REXO2, RPL15, ZC3H10, RHOQ,
PRR29, CHGB, ERI2, ME3, HSPA1A, IZUMO2, PTP4A3, DACT3, MRPS33, USP38, ASTN2, NUBPL, PEX14, C2CD3, PLVAP, CAMKMT, ZCCHC4, CENPK, CREM, TMEM171, DNAJC17, SNX10, SAYSD1, CLPSL1, SRP68,
MIER1, RABGAP1L, SLC25A24, NDUFV3, TLCD3B, MPHOSPH10, TFRC, FPGT, AGPAT2, SIRT6, PLD3, PSMG2, RAB39A, TRMT44, DYRK1B, TKFC, PACRG, DHRS1, SYS1-DBNDD2, CCDC63, SLC1A5, RCN3, DUSP18, UQCC2, CCDC88A,
ATP6V1G2, EIF2B1, SRSF2, POFUT2, TBL1XR1, SELENOH, SALL2, SCLY, OIP5, ZCCHC24, CDC25C, GNE, SKAP2, FAM91A1, TUBG2, ANK1, TDG, SLC4A8, TUBG1, MED26, ADAM9, EPHA1, RGS16, PIGA, SART1,
EIF5B, RPP14, CHD1, ELOF1, RNF32, NCBP3, DDR1, UTP11, FANCD2, COPS4, LRPAP1, BRSK2, NDEL1, AREG, GABPA, PGK1, KRTAP12-2, GRK4, ZNF410, EDARADD, PPIE, FASTKD4, POLR3E, IFI30, DYDC2,
JHY, WRNIP1, ZBED8L, MAN1A2, TUBGCP5, EAF2, KRABD1, DYNLRB1, AP5Z1, STK11IP, CARNMT1, FBXL2, PNPLA6, ABCA8, NCAPD3, TCF4, FBXO24, ZNF582, SPEF1, THEM4, SECISBP2L, ATP6V1E2, RNF41, DDX56, ILK,
KIF17, MCCC1, ERBB2, PTRH1, DDX52, USH1C, SPRY4, VCL, PRKN, AHCYL2, MAP9, TMEM126B, ZSWIM2, MOCOS, PGBD1, PACC1, GDPD5, PNKD, NBN, WDR26, RPL13, GCDH, MORN2, ORC5, NUP188,
FAM193B, YOD1, PIDD1, AK9, LCA5, DCAF16, KMT2E, FBXL19, LCLAT1, C14orf93, CAMSAP2, ZNF501, DDB1, RRAD, SOCS7, DNAAF19, ELN, GTF2F1, PPM1K, ALDH16A1, EIF5, PPIL2, MRNIP, SMIM29, NUP62,
GABRD, CNNM4, RSF1, YWHAQ, YTHDF1, FN3KRP, CCAR2, AP3B1, COX5A, BUD31, RAD9B, COX5B, MED29, CAMLG, ACOT13, SOX13, PLCB2, KRI1, SNAP23, C18orf32, RPL19, CMSS1, PATL2, ANKRD46, ZNF564,
EXD1, TMEM53, BABAM1, DLX2, PFDN2, EML6, STK32C, MGAT1, CCDC136, KARS1, AP2A2, PDXK, ZNF174, RPS10, EXOSC7, HSPA8, IFT56, KIF3B, SLC25A3, CPAP, EXO1, ITGA2B, PKD1, PRKAG1, FNBP4,
MLX, TTLL9, ZNF785, ZNF24, ZNF497, IREB2, RIPOR3, BLTP2, DAB1, ZBTB9, PSMG4, EXOC8, SLAIN2, TTC9C, SRSF5, PARK7, ESYT2, TTLL10, NTHL1, RAB36, MT-ND3, SAXO6, TAF1B, ZNF280D, SYNJ1,
HBS1L, ECI2, TCEA2, TFIP11, ACAD8, CD58, CD55, FOXJ1, ZNF774, PSMC3IP, FHOD1, GAPDH, FAM229B, TMSB4X, MRPL33, NRDE2, WDR27, WDR86, TMEM41B, PDCD6IP, AVPR1B, ANGEL1, MCRS1, RHCE, GJC3,
POP5, SDC3, DNASE1, H3C1, SPAST, DLG4, GLTP, B9D1, SOD2, WDR31, ZNF669, GARIN5A, MNT, RUVBL2, ATF2, EGLN2, BCAR3, ATP1A1, CDH24, RFC1, TOMM20, UBL7, HTR6, ALAD, KLHL26,
SNAPC5, MATN1, CDK9, CYB5R1, CCN1, AGPS, GRIN1, ARHGEF25, PDIA4, SPECC1L, CRBN, SPRED3, MSH5, FBXO6, ZNF324, TPD52L2, VPS18, MAP2K1, PSEN2, RPS21, MTERF1, FADS2, USP8, ATP5MC3, SMIM14,
DLAT, ESPN, ZNF628, PIP4P2, SIX5, PFKFB2, UBXN1, WRAP53, TSSK2, SCAMP3, TCF12, ZNF710, AZI2, DENND2C, PIGT, CNBD2, LRP2BP, HEXA, RPS8, FZR1, NAA15, SH2B1, DRG2, GSPT1, RHBDD2,
TRAPPC1, TADA1, DHX40, MYSM1, BCAT1, PTGES2, EXOC7, SMIM13, PHF19, SAMM50, ACTR1B, VILL, NETO2, VARS1, PGBD2, PTDSS2, NCDN, MAN2B1, BIRC6, B4GALT7, SLC19A2, RAB5C, SIKE1, MYH7B, PREPL,
NUSAP1, ANKRD17, ATAD3C, VPS26A, EGFLAM, MKNK1, MRPL21, RNF207, PCSK7, HSPA14, CLCN3, WDR25, FBXO5, SACK1H, RTP4, ZNF554, SOCS4, HADHB, PITPNM2, FAM135A, MARCHF2, FARS2, MICU1, CEACAM7, LRRC8C,
EFCAB12, ARL2, WEE1, PSMD13, C17orf75, TTC7A, SAE1, ARL5B, HSPA9, BICRA, DNAJC28, RER1, RERE, PDP2, TNFRSF1B, UBE2K, TASP1, ARMC10, CAGE1, PDAP1, MORF4L1, LIMD1, NCKAP5L, JMJD4, BCAT2,
NDUFC1, CIB1, CCDC24, OVCA2, MRPS24, DAXX, HDAC11, SNRPF, GSTZ1, ZNF500, TAOK1, MCOLN3, DYRK1A, PSMG1, FZD1, LRP3, ERI3, SACM1L, POM121, MRPL53, DNAAF5, C19orf47, HIPK1, DYNC2I1, GNB1L,
ZNF740, DISP3, IGFLR1, FNDC10, LEPR, ETF1, SESN2, TBPL1, HEBP2, BCL7B, BRAP, FMC1, ZNF282, GPC2, CHD4, PPP2R5D, CYP39A1, LDAF1, NEMP2, SYMPK, EPOR, RPAP3, SYPL2, TRDMT1, IQCK,
RWDD1, XRN1, INPP4B, TTBK1, PTP4A2, SMIM7, BSG, EMC4, CALU, MRPS17, FRS3, CHD6, MEN1, ELP6, BCL2L2, NDUFA3, NIT1, XXYLT1, RILPL2, IPO11, GCFC2, MRPL43, TBXAS1, NABP2, RHBG,
LMLN, RNF34, PLEKHB1, ADI1, COPB2, MAP3K7, C22orf39, P3H1, SIL1, MED23, ZFP41, CIMIP6, TFR2, PRMT7, PHF13, SEPTIN9, LRIG2, CIP2A, SYCE2, METTL13, CAPN1, SLC27A4, CFAP206, AZIN2, GBA1,
NIBAN3, STARD5, CLN8, COA3, SLC25A45, OGFR, METTL2A, CYREN, MOB4, CROCC, MLF2, RNF19B, SFXN2, CCHCR1, NCAPG, CIZ1, KDM3A, ATL3, EIF3D, PAK4, SETD6, UMPS, SLC24A1, CCP110, DNAJB2,
RPL14, LMBR1, HIRA, RPL35, MAML1, DLG5, ZNF627, TGFB1, PSMC5, RNF138, TAF12, NOC2L, WASL, CFAP144, CCDC43, PDF, NFYC, TNFAIP3, SLC3A2, ZNF691, CARS2, DDX19B, OXLD1, OXCT1, THRAP3,
KCNJ6, TUBGCP4, KLHDC10, MAGOH, CHRD, EXOSC6, MAP3K3, PSMD7, METTL4, FAM8A1, POM121C, MVK, RBM48, CYCS, SFTA2, ASAP3, MINDY2, ANO3, CDK10, HNRNPH3, SEC61A2, PIN1, PTPN4, ATP5ME, CEP70,
ARFGAP1, XRRA1, FBXO31, NEIL1, SMIM24, EFTUD2, OMA1, ODF2, SLC17A5, PSAP, WDR4, IFRD1, TANGO2, RAB3B, NICOL1, LMNA, PLEKHM2, SPTBN4, SRA1, PCM1, LAMC2, TMEM63B, OSCP1, RBM25, GMNN,
ATP13A2, NRBP1, SMARCD2, CLINT1, USB1, MCM9, PPP1R3B, MTX1, ZSCAN25, PLK1, RAB5A, RUSC1, NELFE, TUFM, GGCX, DGAT2, ZBBX, RALY, CABCOCO1, CDK11B, CLCN6, DCAF15, TNRC6A, POLR3H, TIMM50,
ATF7IP2, ACAT2, ANKFY1, SURF6, SS18, HID1, CDC42SE1, SLC37A1, OLFML2B, PLEKHA6, GPSM2, C12orf43, FBXO27, ADGRG1, CELF6, TSC22D2, RTN2, LONP1, DDIT3, ARMC9, CALR3, RIN1, PA2G4, SRSF11, MRPS15,
PGS1, FN3K, LMTK2, GMFG, NKTR, ACAP2, FCRLB, LIX1L, PLK3, OAZ1, RETREG3, CCM2, FIBCD1, ZC3HAV1, WDR83, SPTLC1, CEP83, CLASRP, HPN, CENPT, DIDO1, ZCCHC7, MAU2, CIC, CNIH2,
PHYHIP, CDK20, RLIG1, RBM44, FTMT, CYP46A1, CPAMD8, CPEB3, ITGAV, TEX261, FRG1, LRRC20, NUDT1, RGS2, TMA16, TOMM40, ZBTB37, SLC39A6, CFAP43, NDUFS7, TFPI2, SCARF2, AMPD2, EEF2KMT, ZNF398,
DDX41, UQCRQ, ZNF862, PRELID1, ARL2BP, ID2, FBRS, SPIRE2, ATP5PF, PPP1R15B, PRKAG2, MRC2, TMEM120A, HS3ST2, RAP1GAP, GIT2, CELF5, TOP1, PLOD3, GIPC1, LRRC27, PRR7, IQANK1, WDR73, SEMA3B,
DLL1, LMTK3, CCDC127, MED16, MMS22L, TYK2, RPL5, ELOVL1, MPI, TRA2B, PCGF1, SRSF10, NPRL2, INTS1, ATF5, RABEPK, LSM1, TOMM6, MED10, HTD2, DHDH, STX7, PDSS2, MKRN1, SURF2,
RAB1B, CDKL3, ATP6V1F, ZNF789, NDC1, XYLB, KLHDC3, SEC16A, UQCC6, RRP9, RBBP8, NOL11, AP2S1, FCHO1, BCR, ACTR3, ERLIN2, MRM2, XTBD1, IL15, PDCD10, KIF9, CEP152, ANKH, LCMT1,
VIM, BCAN, RNF168, PES1, FBXL14, PDE8A, SNX3, EMC3, IFT140, GDPD1, LDAH, TMEM105, CLEC1A, SGMS1, GSR, DNM1, PDRG1, MIF, DNAJC14, POT1, ARF3, KLHL36, FBLN2, HAT1, SPHK1,
PTPRH, MAPKAPK5, YPEL5, GSS, DNAI4, TIGD6, VRK1, CLEC16A, MYBL1, FOXP4, ZNF594, EEF1AKMT4, CHP1, MRPS14, AAAS, TRIAP1, ZNF593, UBE4B, NGLY1, ATXN2, C3orf18, RPS13, NIPA2, CRISPLD2, CREBBP,
LZIC, UQCRC1, ZNF706, GCSH, GATC, SOS1, GTPBP10, DHRS12, ZNF425, EXOSC5, RPL18, MVB12A, CDT1, SF1, DUS3L, RUBCN, MRPL46, PARD6A, SRM, PPM1H, NUCB2, ANAPC5, HOOK2, GNL3, NABP1,
FUCA2, SELENOM, CHCHD1, SLC61A1, EHMT1, TMEM116, ARL6IP4, ADAM15, MALSU1, ADAM17, IGSF9, LCA5L, WFDC3, GPR37L1, PITPNB, SLC17A7, NAP1L1, AANAT, PUF60, DRAXIN, SPATA7, BBS1, RNF220, PPAN, INTS8,
ZNRF3, CEP43, NUDT3, ABCC5, ZNF385C, MACF1, ZNF865, LRRC46, MAP1LC3B, WHRN, CDC20, PPP1R3A, CIAO1, TMEM177, COMMD2, SERGEF, KRT5, ZMPSTE24, RASGRP2, TRMO, NFU1, CFL1, ZNF614, SCAND1, CYB5R5,
MYO9B, RO60, WT1, PCBD1, CREB1, GID4, GRB7, CLSTN1, XRCC2, PPP4R3A, PPIB, TCF25, SETDB1, SNAP29, LAMTOR2, ZMYM5, TUBE1, MORN5, RABIF, SEC11A, SPAG8, SNAP47, BMF, TMEM141, UNC45A,
GOSR2, SECISBP2, MYL6, RUNDC3B, SKP1, MAEL, ALOX5, PXMP4, LUZP1, S100PBP, CEMP1, CHD2, CLDN5, NPAT, GUCY1A2, NAP1L4, CORO7-PAM16, TMEM14A, ATP1B1, ACLY, C9orf78, TMEM243, ING5, DNAJC21, SLC71A2,
FUZ, AOPEP, HUS1, VTI1A, MAPRE2, TECR, SUPV3L1, TRIQK, SUMO3, HAPLN2, WDR87, EXOC3, GPBP1L1, TFB1M, NAPA, GRM4, PRR14, SEC22C, SLC39A14, SH2D5, TMEM14B, SMAD6, PPM1F, RINT1, SNRNP40,
NME6, HLA-B, SKIC8, PNPT1, USP33, NCBP1, CFAP410, TRIP4, GPSM3, MPV17, MRPL20, BCAS4, ZBED11, NPRL3, PFN4, EXOSC10, RMND1, FBXL18, TPM3, CACYBP, SP4, MGME1, UQCC4, HSD17B4, ZCCHC8,
FKBP2, ZNF322, H1-4, YPEL1, NQO1, PFKFB3, ZFYVE16, ZSCAN16, DAB2, HERC1, PTTG1IP, IQCB1, SDR39U1, WDR54, TTC12, CDK19, MRPS18A, MAFK, ZNF709, ENOPH1, YWHAG, NADK, PYGO2, DEF6, MINDY1,
NADK2, RAB29, GLUL, RASL11B, EFHC1, RLF, HNRNPLL, GLG1, RCC1L, MYCL, SMARCE1, ZNF324B, MATR3, SORT1, DUS4L, IQCH, AK2, NPR1, CDC45, PKP3, SMIM20, DENR, TAF13, ZCCHC12, SLC9A1,
THUMPD1, SLC38A9, DRC4, SLC67A1, ERCC1, MED17, SVOPL, KMT5A, MYCBP, UBE2U, MFSD11, OCEL1, TMUB2, TPST1, NECAB3, NECAP2, COP1, TOR1A, PUM1, KIF27, RFXANK, HNRNPU, MORC3, ERN1, USP37,
DERL3, ARF1, LPAR5, ENPP3, RNASEH2A, FAM149B1, C18orf21, RAB4B, KIFAP3, TRIM14, ASH1L, RUVBL1, PPIL4, OTULIN, TOR1AIP1, IGLV1-47, CSPP1, TMEM120B, RASL11A, DGCR8, MBD3, SAMTOR, PRDX3, LRRC57, PPP2R5A,
GCM2, LARP4B, BNIP3L, FICD, RPS2, EP400P1, LYPD5, GGN, CEP76, PACSIN3, SORBS3, AHCYL1, C6orf136, ZNF436, ERP44, FJX1, HIPK2, ROPN1L, THOP1, ODAD4, DDX1, RASIP1, HERPUD2, LTBP3, LATS1,
CD82, SNX5, KCNS3, CDK13, TOR1AIP2, TNS2, ZDHHC4, ZHX1, CYC1, HEMK1, ANKS1A, ANKRD36, PPP1R35, IPPK, AARS2, AKAP1, TDP2, ACTL8, COQ9, SLC31A1, FBXO46, HAGH, SEC63, CABIN1, CHST11,
THEMIS2, KLF4, ARPC5L, ANKRD54, TRMT112, FANCE, C10orf53, SIK3, SCAND3, MID1IP1, KCNK4, KIF15, PACSIN1, GET1, VAMP8, ESCO2, HOMEZ, GTPBP3, CENPS-CORT, PTPRN2, PKP4, CCDC13, ZNF768, SCRN3, ZNF160,
TPGS1, ZNF695, DNTTIP1, NAT14, NDUFS8, ERBB3, PLEKHG5, TROAP, ZNF34, C2CD2, RC3H1, DPP9, TRIR, AAMP, POLR1F, SF3A3, CARD19, ZC4H2, TMEM222, PARP2, TTLL1, HSDL1, LANCL1, DCPH1, RANBP2,
SUB1, WDR20, SUDS3, SNRPC, POLD3, RSBN1L, PDE11A, RHOBTB3, TMEM198, PIH1D1, SETD2, FAABTP, SNRPE, BCKDHB, CIB2, SPON2, CLIC4, CFAP58, C12orf76, HYDIN, KDM2A, RNF144B, RAB14, TOP3B, ST20,
DNAJC19, TCAIM, DBP, PAIP2, MUC12, ADAT2, EPB41, LYRM2, POLD1, ATP5MF, PIGS, RAB5IF, RGL1, ATXN7L1, ACTR2, TTC21A, SNCB, DXO, DDX59, KCTD3, B9D2, ARHGEF10L, DKC1, MTFR1L, SKP2,
AKR1D1, TAPBP, NOB1, RBSN, TMEM143, ABHD17A, DNA2, POMT2, HMG20B, GFOD2, TBC1D23, NAV1, NMNAT3, TBX1, NRDC, DNAJB1, TAF8, FAM120B, TOR3A, YBEY, LOXL3, NCAPD2, APTX, ADRA2A, DHX34,
PPARD, DCTN5, ZKSCAN1, MRPL34, TMEM62, STIL, DBNL, ARHGAP22, ITGA9, PLA2G4C, USP19, LINGO1, MYBPHL, CMTM8, PIGC, STX10, SLC39A1, GHR, FIG4, HAX1, IFT25, ATAD3A, SLC16A3, SRP9, METTL6,
TRIM59, KLHL27, STMN3, MPO, TTC29, TMED9, GPR161, ZNF787, ING3, EMD, MARK3, PRKRIP1, SLC30A6, OTUB1, STAG1, PPP1R2B, ATG4C, FANCM, DHX57, VPS26C, ZNRD2, MT-ND6, NUP153, TRIM26, ANTXR2,
HSPB6, GOLM2, ADPRS, ASCC1, RPS6KA1, LAMTOR5, TSC22D4, SEPTIN5, CIAPIN1, NCOA5, TMEM185A, AKT1S1, CCND3, BORCS8, RAB18, NUF2, NOLC1, EXOC3L1, THOC1, ALDH2, EDC4, CDKN2D, RNASEH1, GNAI2, SDF2,
PPP1R12B, COG5, USO1, FBXO22, IQSEC1, GTPBP2, CYB561D1, MACIR, USP20, RNF13, CTSL, MAPDA, EIF4E1B, ECD, AHI1, GOLGA5, TGFBR3, ZDHHC12, C11orf71, PDZK1IP1, PRKRA, LYPLA2, OBSCN-AS1, TMEM127, RASA1,
CCDC6, DCAF13, RAB3A, OTUD6B, PIGV, ZSCAN12, CRYBG1, IFNAR2, UBIAD1, NFIC, DFFA, TRIM69, MMUT, SAXO2, VPS51, DIS3, CNOT9, EXOSC3, REL, TK2, TRIT1, ICE1, MAP1A, RGL2, KNOP1
